Organism: Gallus gallus
Source: miEAA, miRBase Seed family mature

microRNAs (1):
gga-miR-12214-3p

microRNA set: CACAUUU
